Organism: Homo sapiens
Source: DIANA-TarBase v9 (part 1 of 2)

Targets supported by HITS-CLIP (4263):
A2M A2ML1 AAK1 AAMP AARS1 AASS AATF ABAT ABCA1 ABCA2 ABCA3 ABCA5 ABCA8 ABCA9 ABCB10 ABCC4 ABCC8 ABCF2 ABCF2-H2BK1 ABHD12 ABHD2 ABHD6 ABI1 ABI2 ABITRAM
ABL2 ABLIM1 ABLIM2 ABLIM3 ABR AC005726.1 AC132217.2 ACAA2 ACACA ACAD8 ACADSB ACAN ACAP2 ACAT1 ACAT2 ACBD3 ACBD6 ACER3 ACHE ACLY ACO1 ACOT7 ACOX1 ACP2 ACSL1
ACSL3 ACSL5 ACSL6 ACTG1 ACTG2 ACTL6B ACTN1 ACTN2 ACTN4 ACTR10 ACTR2 ACTR3 ACTR3B ACTR8 ACVR1 ACVR1B ACVR1C ACVR2A ACVRL1 ADAM10 ADAM22 ADAM23 ADAMTS16 ADAMTS4 ADAMTS8
ADAMTS9 ADARB2 ADAT3 ADCY1 ADCY2 ADCY3 ADCY6 ADCY8 ADCYAP1R1 ADD1 ADD2 ADGRA1 ADGRB1 ADGRB2 ADGRB3 ADGRG1 ADGRL1 ADGRL2 ADGRL3 ADGRV1 ADI1 ADIPOR1 ADIRF ADNP2 ADORA1
ADPRHL1 ADRA1A ADRA1D ADRM1 ADSS2 AEBP1 AFAP1L2 AFDN AFF2 AFF3 AFG3L2 AFTPH AGAP1 AGAP2 AGBL4 AGBL5 AGFG1 AGO1 AGO3 AGPAT1 AGPAT3 AGRN AHCY AHCYL1 AHDC1
AHI1 AHNAK2 AIMP2 AJAP1 AJM1 AK1 AKAP1 AKAP11 AKAP12 AKAP17A AKAP5 AKAP6 AKAP9 AKIRIN2 AKNA AKT1 AKT3 AKTIP ALAD ALAS1 ALCAM ALDH1L1 ALDH1L2 ALDH2 ALDH6A1
ALDH9A1 ALDOC ALG12 ALG9 ALK ALKBH3 ALPL ALS2 AMBRA1 AMD1 AMER2 AMER3 AMOT AMOTL1 AMOTL2 AMPH ANGEL1 ANGEL2 ANGPTL1 ANGPTL4 ANK2 ANK3 ANKAR ANKFY1 ANKH
ANKIB1 ANKLE2 ANKRD10 ANKRD12 ANKRD13A ANKRD13C ANKRD17 ANKRD24 ANKRD26 ANKRD36 ANKRD40 ANKRD52 ANKS1A ANKS1B ANLN ANO1 ANO3 ANO4 ANTXR1 ANXA11 ANXA7 AOAH AP1G1 AP1M1 AP2A1
AP2A2 AP2B1 AP2M1 AP2S1 AP3D1 AP3S2 AP5M1 APBA1 APBA2 APBB1 APBB2 APC APC2 APLNR APLP2 APOD APOL2 APOLD1 APOOL APPBP2 APPL1 AQP1 ARAP2 ARAP3 ARCN1
ARF1 ARF3 ARF6 ARFGAP1 ARFGEF1 ARFGEF2 ARFGEF3 ARGLU1 ARHGAP1 ARHGAP11B ARHGAP12 ARHGAP17 ARHGAP21 ARHGAP26 ARHGAP32 ARHGAP35 ARHGAP39 ARHGDIG ARHGEF12 ARHGEF17 ARHGEF18 ARHGEF26 ARHGEF28 ARHGEF4 ARHGEF6
ARHGEF7 ARHGEF9 ARID1A ARID1B ARID2 ARID4B ARID5B ARIH1 ARL1 ARL2 ARL2-SNX15 ARL4C ARL5B ARL6IP1 ARL6IP5 ARL8A ARL8B ARMC6 ARMCX2 ARMCX5-GPRASP2 ARMH3 ARNT2 ARPC1A ARPC2 ARPC3
ARPC4 ARPC4-TTLL3 ARPC5 ARPIN ARPIN-AP3S2 ARPP19 ARPP21 ARRDC3 ARRDC4 ARSD ARX AS3MT ASAP1 ASB13 ASB2 ASB3 ASB6 ASB7 ASDURF ASF1A ASIC1 ASIC2 ASIC4 ASNS ASPA
ASPHD1 ASPNAT ASTN1 ASTN2 ASXL2 ASXL3 ATAD2 ATAT1 ATCAY ATF6 ATF6B ATF7 ATF7-NPFF ATF7IP ATG10 ATG101 ATG13 ATG2A ATG2B ATG4C ATG7 ATG9A ATL1 ATL3 ATM
ATN1 ATOH8 ATOSB ATP11B ATP11C ATP12A ATP13A2 ATP1A2 ATP1A3 ATP1B2 ATP1B3 ATP2A2 ATP2B2 ATP2B3 ATP2B4 ATP2C1 ATP5F1B ATP5MF-PTCD1 ATP5PD ATP6AP2 ATP6V0A1 ATP6V0A2 ATP6V0E1 ATP6V1B2 ATP6V1C1
ATP6V1E1 ATP6V1F ATP7A ATP8A1 ATP8A2 ATP8B1 ATP8B2 ATP9A ATPAF1 ATRN ATRNL1 ATRX ATXN1 ATXN1L ATXN7 ATXN7L1 ATXN7L3 ATXN7L3B AURKAIP1 AUTS2 AVL9 B3GALT1 B3GAT3 B4GALNT4 B4GALT5
BAALC BACH2 BAG3 BAG6 BAHCC1 BAIAP2 BANP BAP1 BBS2 BBS7 BCAP31 BCAS2 BCAS3 BCHE BCKDHA BCKDK BCL11A BCL11B BCL6 BCL7A BCLAF1 BCOR BCORL1 BEND3 BEST1
BEX3 BGN BHLHE41 BICD1 BICD2 BICRA BIN1 BIRC6 BIVM BIVM-ERCC5 BLMH BLOC1S2 BLTP1 BLTP2 BLTP3A BLZF1 BMAL2 BMERB1 BMP7 BMPER BMPR1B BMPR2 BNIP2 BNIP3 BOD1L1
BORCS7-ASMT BPGM BPTF BRAF BRAP BRD10 BRD2 BRD3 BRD4 BRD7 BRD8 BRF1 BRINP3 BRK1 BROX BRWD1 BSN BTAF1 BTBD16 BTBD7 BTBD8 BTBD9 BTF3 BTG1 BUB3
BUD31 BZW2 C14orf119 C14orf132 C16orf89 C19orf12 C1orf115 C1orf198 C1orf21 C1QA C1QB C1QL1 C1QL3 C1QTNF4 C21orf91 C2CD2L C2CD3 C2CD4C C3 C3orf18 C3orf70 C4A C5orf24 C6orf120 C7orf25
C8orf33 C9orf78 CAB39 CAB39L CABIN1 CABLES2 CABYR CACNA1A CACNA1B CACNA1D CACNA1E CACNA2D3 CACNB2 CACNG3 CADM2 CADM3 CADM4 CALCOCO1 CALCRL CALD1 CALHM1 CALM1 CALN1 CALU CALY
CAMK1D CAMK2A CAMK2G CAMK2N1 CAMK4 CAMKV CAMSAP1 CAMSAP2 CAMSAP3 CAMTA1 CAMTA2 CAND1 CAND2 CANX CAP1 CAP2 CAPN1 CAPN5 CAPN7 CAPNS1 CAPRIN1 CAPZB CASC3 CASD1 CASK
CASKIN1 CASKIN2 CASQ2 CAST CASTOR2 CAT CAV1 CAVIN2 CBL CBLL1 CBLN1 CBLN4 CBR1 CBX1 CBX4 CBX5 CBX6 CC2D1A CCAR2 CCDC158 CCDC180 CCDC3 CCDC6 CCDC68 CCDC71
CCDC87 CCDC97 CCKBR CCND1 CCND2 CCNE2 CCNH CCNK CCNL1 CCNL2 CCNT2 CCPG1 CCR5 CCSAP CCSER1 CCSER2 CCT2 CCT4 CCT5 CCT6A CCT7 CCT8 CD164 CD180 CD200
CD34 CD47 CD53 CD68 CD8A CD93 CD99L2 CDC37 CDC42BPB CDC50A CDC5L CDC73 CDCA7L CDH11 CDH13 CDH18 CDH2 CDH20 CDH22 CDH6 CDH7 CDHR1 CDK11B CDK13 CDK14
CDK16 CDK17 CDK5R1 CDK5R2 CDK6 CDK8 CDK9 CDKL2 CDKL5 CDKN3 CDON CDS2 CDV3 CDYL2 CEBPZ CECR2 CELF1 CELF2 CELF3 CELF5 CELSR2 CELSR3 CEMIP CENPB CENPC
CENPO CEP120 CEP126 CEP170 CEP192 CEP250 CEP350 CEP43 CEP57L1 CEP78 CEP85L CEP97 CERK CERKL CERS2 CERT1 CFAP206 CFAP298 CFAP74 CFH CFL2 CHD1 CHD2 CHD3 CHD5
CHD8 CHD9 CHERP CHGA CHGB CHI3L2 CHIC1 CHL1 CHML CHMP3 CHMP4B CHMP7 CHP1 CHRDL1 CHRM1 CHRM2 CHRNB2 CHST15 CHTOP CIC CIDEA CINP CIPC CISD2 CITED2
CKAP5 CKB CLASP1 CLASP2 CLCN3 CLCN4 CLCN5 CLCN6 CLCN7 CLEC14A CLEC16A CLIC1 CLIC4 CLIP1 CLIP2 CLIP3 CLMN CLPB CLPP CLPTM1 CLPX CLSTN1 CLSTN2 CLSTN3 CLTB
CLTC CLUH CMPK1 CMTM6 CNDP1 CNDP2 CNIH1 CNKSR2 CNKSR3 CNN3 CNNM1 CNNM2 CNNM3 CNOT12 CNOT2 CNOT4 CNOT6L CNOT8 CNP CNPY2 CNPY3 CNRIP1 CNTLN CNTN1 CNTN2
CNTN3 CNTNAP2 CNTNAP3 CNTNAP4 CNTNAP5 COASY COBL COBLL1 COG1 COG3 COG4 COG6 COG8 COIL COL11A1 COL12A1 COL4A1 COL4A4 COL4A5 COMMD2 COPA COPB1 COPG1 COPS2 COPS6
COPS8 COQ5 COQ8A CORO1A CORO1B CORO2B COTL1 COX15 COX18 COX7A2 CPAP CPD CPEB3 CPEB4 CPLANE1 CPLX2 CPNE3 CPNE5 CPNE8 CPNE9 CPSF1 CPSF4 CPSF6 CPSF7 CRBN
CRCP CREB1 CREB5 CREBBP CREBL2 CREBRF CRELD1 CRHR2 CRIM1 CRIPT CRKL CRNKL1 CRTC1 CRTC2 CRTC3 CRY2 CRYL1 CRYM CS CSE1L CSF1 CSGALNACT1 CSMD1 CSMD2 CSMD3
CSNK1A1 CSNK1A1L CSNK2A1 CSNK2A3 CSNK2B CSRNP3 CSRP1 CST3 CSTF2 CSTPP1 CTBP1 CTBP2 CTBS CTC1 CTCF CTDP1 CTDSPL2 CTIF CTNNA3 CTNND1 CTNND2 CTR9 CTTN CTTNBP2NL CUL3
CUL4A CWC27 CWF19L1 CX3CL1 CXCL16 CXCR4 CXXC4 CYB561 CYB5D1 CYB5D2 CYBB CYFIP1 CYFIP2 CYLD CYP1B1 CYP2J2 CYP46A1 CYRIA CYYR1 DAAM1 DAB2IP DACH2 DACT1 DACT3 DAG1
DAGLA DAGLB DAPK1 DAZAP2 DBN1 DBNL DBT DCAF17 DCAF5 DCAF6 DCBLD2 DCC DCHS1 DCK DCLK1 DCN DCP1A DCTN4 DCTN5 DCTN6 DCUN1D4 DCX DDHD1 DDHD2 DDI2
DDIT4 DDOST DDR1 DDX10 DDX17 DDX21 DDX23 DDX24 DDX28 DDX42 DDX46 DDX47 DDX6 DDX60 DEGS2 DEK DENND1B DENND2B DENND4A DENND4B DENND4C DENND5A DENND5B DENR DEPTOR
DGCR8 DGKB DGKG DGKI DGKZ DHCR24 DHDDS DHRS11 DHX30 DHX38 DHX40 DHX9 DIAPH2 DICER1 DIP2A DIP2B DIP2C DIRAS1 DIRAS2 DIS3L2 DISP1 DISP2 DKK1 DKK3 DLAT
DLC1 DLG1 DLG2 DLG3 DLG4 DLGAP1 DLGAP3 DLL4 DLST DMAP1 DMD DMTN DMWD DMXL1 DMXL2 DNAH1 DNAH7 DNAI7 DNAJA1 DNAJA3 DNAJA4 DNAJB11 DNAJB14 DNAJB9 DNAJC10
DNAJC13 DNAJC14 DNAJC16 DNAJC5 DNAJC6 DNAJC8 DNAL1 DNASE1L1 DNER DNHD1 DNM1 DNM2 DNM3 DOCK1 DOCK10 DOCK3 DOCK7 DOCK9 DOK5 DOP1A DOT1L DPF2 DPF3 DPH1 DPP10
DPP6 DPP8 DPY19L1 DPY19L4 DPYSL3 DPYSL5 DRC4 DRG2 DROSHA DRP2 DSCAM DSEL DSP DSTYK DTD2 DTNA DTWD1 DTX3L DUS1L DUS4L-BCAP29 DUSP16 DUSP26 DUT DVL3 DXO
DYNC1H1 DYNC1I1 DYNC1I2 DYNC1LI1 DYNC1LI2 DYNLL2 DYNLT1 DYRK1B E2F3 EAF1 EAPP EBLN2 ECHDC1 ECHS1 ECM1 ECPAS EDC4 EDEM3 EDIL3 EDRF1 EED EEF1A1 EEF1A2 EEF1AKMT2 EFEMP1
EFHC2 EFHD2 EFNA1 EFNA5 EFNB2 EFR3A EFR3B EGFR EGR3 EHBP1 EHD1 EHD2 EHD3 EHD4 EHMT2 EIF1 EIF1AD EIF1AX EIF1B EIF2AK1 EIF2B1 EIF2B2 EIF2B4 EIF2S1 EIF3A
EIF3B EIF3E EIF3G EIF3H EIF3I EIF3L EIF3M EIF4A1 EIF4A2 EIF4A3 EIF4E EIF4E3 EIF4ENIF1 EIF4G1 EIF4G2 EIF4G3 EIF5 EIF5B ELAPOR1 ELAVL1 ELAVL2 ELF2 ELFN1 ELFN2 ELL
ELMO1 ELMOD1 ELOA ELOVL2 ELOVL5 ELOVL7 ELP1 EMC1 EMC3 EMC7 EMC8 EMD EMID1 EML1 EML2 EMP1 EMP2 EMX1 ENAH ENC1 ENDOD1 ENDOG ENGASE ENOPH1 ENPP2
ENPP4 ENPP5 ENSG00000111780 ENSG00000125695 ENSG00000141979 ENSG00000167807 ENSG00000197991 ENSG00000213204 ENSG00000249319 ENSG00000250424 ENSG00000254536 ENSG00000255330 ENSG00000255835 ENSG00000256206 ENSG00000256500 ENSG00000256646 ENSG00000257767 ENSG00000258465 ENSG00000258529 ENSG00000258539 ENSG00000258653 ENSG00000258674 ENSG00000258677 ENSG00000258790 ENSG00000259522
ENSG00000259753 ENSG00000259900 ENSG00000260342 ENSG00000260371 ENSG00000262526 ENSG00000263020 ENSG00000263620 ENSG00000264058 ENSG00000264187 ENSG00000264324 ENSG00000266302 ENSG00000266953 ENSG00000267228 ENSG00000270299 ENSG00000271741 ENSG00000272442 ENSG00000272822 ENSG00000273167 ENSG00000273217 ENSG00000280893 ENSG00000281348 ENSG00000281938 ENSG00000282988 ENSG00000283189 ENSG00000283321
ENSG00000283563 ENSG00000283782 ENSG00000283977 ENSG00000284292 ENSG00000285130 ENSG00000285238 ENSG00000285505 ENSG00000285528 ENSG00000285645 ENSG00000285791 ENSG00000285816 ENSG00000285827 ENSG00000285837 ENSG00000285901 ENSG00000285932 ENSG00000285953 ENSG00000285982 ENSG00000285991 ENSG00000286268 ENSG00000287694 ENSG00000288053 ENSG00000288520 ENSG00000288550 ENSG00000288564 ENSG00000288637
ENSG00000288674 ENSG00000288683 ENSG00000288698 ENSG00000288699 ENSG00000288725 ENSG00000288894 ENSG00000289027 ENSG00000289503 ENSG00000289517 ENSG00000289692 ENSG00000289697 ENSG00000290149 ENSG00000290315 ENSG00000291312 ENSG00000291313 ENTPD6 ENTREP1 EOGT EOMES EP300 EPAS1 EPB41L1 EPB41L2 EPB41L3 EPB41L4B
EPC2 EPDR1 EPHA4 EPHA5 EPHA6 EPHA7 EPHB1 EPHB2 EPHX4 EPM2A EPN2 EPOR EPRS1 EPS8 ERBB4 ERBIN ERC1 ERC2 ERCC1 ERCC3 ERCC4 ERCC5 ERF ERO1B ERP29
ERVK3-1 ESD ESRRG ESYT1 ESYT2 ETFA ETNK1 ETNPPL ETS2 ETV5 ETV6 EVI5 EWSR1 EXOC3 EXOC4 EXOC5 EXOC6 EXOC8 EXOSC1 EXOSC10 EXOSC6 EXT2 EXTL3 EZH1 F5
FABP3 FABP7 FADS1 FADS2 FAHD2A FAIM2 FAM107A FAM107B FAM117B FAM120B FAM124A FAM131B FAM13B FAM13C FAM149A FAM161B FAM168A FAM168B FAM171A2 FAM171B FAM174A FAM177A1 FAM181B FAM184A FAM185A
FAM193B FAM219A FAM222B FAM229B FAM241B FAM50B FAM76A FAM81A FAM89B FAM8A1 FANCL FAR1 FAR2 FARP1 FASN FASTKD1 FASTKD4 FAT3 FAXC FBXL14 FBXL16 FBXL17 FBXL18 FBXL4 FBXL7
FBXO11 FBXO21 FBXO28 FBXO3 FBXO30 FBXO38 FBXO42 FBXO7 FCF1 FCHO2 FDFT1 FECH FEM1A FEM1B FER FERMT2 FERRY3 FEZ2 FGD2 FGD4 FGD5 FGF1 FGF12 FGF14 FGF9
FGFR1 FGFRL1 FGR FHIP1B FHIP2A FHL1 FIG4 FIGNL1 FILIP1 FIP1L1 FITM2 FKBP14 FKBP15 FKBP4 FKBP9 FKTN FLAD1 FLII FLNB FLRT1 FLRT2 FLRT3 FLT1 FLYWCH1 FMC1-LUC7L2
FMN1 FMN2 FMO2 FMR1 FN1 FN3K FN3KRP FNBP4 FNDC3A FNDC3B FNDC4 FNIP1 FOSL2 FOXG1 FOXJ2 FOXJ3 FOXK1 FOXK2 FOXN2 FOXN3 FOXO3 FOXP1 FPGT-TNNI3K FRAS1 FREM2
FRMPD3 FRS2 FRY FRYL FRZB FSCN1 FSTL4 FSTL5 FTL FUBP1 FUNDC2 FUT8 FUT9 FXR2 FXYD1 FYB1 FYRD1 FYTTD1 FZD1 FZD3 FZD6 FZD8 FZR1 G3BP1 G3BP2
G6PD GAA GAB1 GAB2 GABARAP GABARAPL1 GABBR2 GABPB1 GABPB2 GABRA1 GABRA2 GABRA3 GABRB1 GABRB2 GABRB3 GABRQ GAD1 GAD2 GAL3ST3 GALC GALK2 GALM GALNS GALNT16 GALNT17
GALNT2 GANAB GAPVD1 GAREM1 GAREM2 GARS1 GAS7 GATAD2B GATC GATD1 GBF1 GCC2 GCFC2 GCLM GCN1 GDA GDAP1L1 GDAP2 GDI1 GEMIN2 GEMIN4 GEMIN5 GEMIN8 GFM1 GFM2
GFOD1 GFPT1 GFPT2 GFRA2 GGA2 GGA3 GGCX GGT5 GGT7 GHITM GID4 GID8 GIGYF2 GIMAP1-GIMAP5 GIMAP5 GIPC1 GIT2 GJA4 GLB1 GLE1 GLRA3 GLRB GLRX GLRX2 GLS2
GLUD1 GLUD2 GMEB1 GMPR2 GNA11 GNA12 GNA13 GNAI1 GNAI2 GNAO1 GNAQ GNB1 GNB2 GNB4 GNE GNG12 GNG4 GNL1 GNL2 GNL3L GNPTAB GNPTG GOLGA2 GOLGA7 GOLGA7B
GOLGB1 GOLM1 GORASP1 GORASP2 GOT1 GOT2 GPAT3 GPATCH1 GPATCH2L GPATCH8 GPBP1L1 GPC5 GPD1L GPD2 GPI GPKOW GPM6A GPM6B GPN1 GPN2 GPNMB GPR135 GPR137B GPR137C GPR146
GPR150 GPR162 GPR180 GPR21 GPR22 GPR37L1 GPR83 GPR85 GPRASP2 GPRASP3 GPRC5B GPRIN1 GPRIN3 GPX3 GRB2 GREB1 GREB1L GREM2 GRHPR GRIA3 GRIA4 GRID1 GRIK1 GRIK3 GRIK5
GRIN1 GRIN2A GRIN2B GRIN2C GRIN3A GRINA GRK3 GRM1 GRM3 GRM5 GRM7 GRSF1 GRWD1 GSG1L GSK3B GSN GSPT1 GSR GTF2A1 GTF2A2 GTF2B GTF2F1 GTF2F2 GTF2H1 GTF2I
GTF3A GTF3C1 GTF3C3 GTF3C4 GTPBP1 GTPBP10 GTPBP2 GUCD1 GUCY1A2 GUCY1B1 GXYLT1 GYG1 GZF1 H1-0 H1-4 H1-5 H2AC6 H2AC8 H2BC12 H2BC14 H3-3B H3-5 H3C1 H3C10 H3C4
H3C6 H4C11 H4C4 HACL2 HAPLN2 HAPLN4 HAPSTR1 HAX1 HBP1 HCN1 HDAC11 HDAC4 HDAC5 HDAC6 HDAC9 HDGFL3 HDHD2 HDLBP HDX HEATR5B HECA HECTD1 HECTD4 HECW1 HECW2
HELZ HELZ2 HENMT1 HEPACAM HERC1 HERC2 HERC3 HERPUD1 HEY1 HID1 HIGD2A HINT3 HIP1R HIPK1 HIPK2 HIPK3 HIVEP2 HK1 HLA-E HLCS HLF HMCN1 HMGB3 HMGXB3 HNRNPA1L3
HNRNPAB HNRNPH2 HNRNPK HNRNPLL HNRNPM HNRNPR HNRNPUL1 HNRNPUL2 HNRNPUL2-BSCL2 HOMER1 HOMEZ HOOK1 HOPX HP1BP3 HPCA HR HRH2 HS2ST1 HS3ST1 HS3ST3B1 HS6ST3 HSDL1 HSDL2 HSF2 HSP90AB1
HSP90B1 HSPA12A HSPA13 HSPA1A HSPA1L HSPA2 HSPA4 HSPA4L HSPA8 HSPA9 HSPE1-MOB4 HSPG2 HTR1E HTR2A HTR3B HTRA1 HTT HUS1 HUWE1 HVCN1 HYCC2 HYOU1 IARS2 IBTK ICA1L
ICAM1 ICAM5 ICE1 ID4 IDE IDH3B IDH3G IDI1 IDUA IFNAR1 IFNAR2 IFNAR2-IL10RB IFT172 IFT52 IFT54 IFT70A IGF1R IGF2R IGFBP3 IGIP IGLON5 IGSF21 IGSF3 IKZF2 IL17RA
IL17RD IL1RAPL1 IL1RAPL2 IL34 IL4R IL6ST ILDR2 ILF3 ILRUN IMMT IMPA1 IMPACT INF2 ING4 INO80 INPP4A INPP4B INPP5D INPP5F INPP5J INSIG1 INSM2 INSR INSYN1 INTS1
INTS11 INTS3 INTS5 INTS6 INTS6L IPCEF1 IPO9 IQCJ-SCHIP1 IQGAP1 IQSEC1 IQSEC2 IRAK3 IREB2 IRF2BP2 IRF2BPL IRGQ IRS1 IRS2 IRS4 ISCA1 ISLR ITCH ITFG1 ITFG2 ITGA1
ITGA2 ITGA6 ITGA8 ITGA9 ITGB3 ITGB4 ITGB8 ITM2B ITM2C ITPK1 ITPKB ITPR1 ITPR2 ITPRID2 ITPRIP ITSN1 JADE1 JADE2 JAG1 JAGN1 JAKMIP1 JAKMIP2 JAM2 JMJD6 JMY
JUNB JUND KALRN KANK1 KANSL1 KAT2A KAT2B KAT6A KAT6B KATNAL1 KATNB1 KATNIP KAZN KBTBD11 KBTBD3 KBTBD4 KBTBD7 KCNA1 KCNA3 KCNA4 KCNAB2 KCNC1 KCNC2 KCND2 KCND3
KCNE3 KCNF1 KCNH1 KCNH3 KCNH7 KCNH8 KCNIP4 KCNJ10 KCNJ4 KCNJ5 KCNJ9 KCNK1 KCNK10 KCNK12 KCNMA1 KCNN2 KCNN3 KCNQ2 KCNQ3 KCNQ5 KCNRG KCNS1 KCNS2 KCNV1 KCTD15
KCTD20 KCTD3 KCTD6 KDM2A KDM3A KDM4B KDM5A KDM6B KDSR KEAP1 KGD4 KHDC4 KHSRP KIAA0040 KIAA0232 KIAA0319 KIAA0408 KIAA0513 KIAA0586 KIAA0825 KIAA0930 KIAA1217 KIAA1671 KIDINS220 KIF13B
KIF16B KIF1A KIF1B KIF21A KIF21B KIF26A KIF2A KIF3A KIF5A KIF5B KIF5C KIF7 KIFAP3 KIFBP KIN KIRREL3 KITLG KIZ KLC1 KLC2 KLF10 KLF3 KLF8 KLF9 KLHDC10
KLHDC3 KLHDC7B KLHL2 KLHL26 KLHL29 KLHL36 KLHL4 KLHL7 KLHL8 KLHL9 KLK6 KMT2A KMT2C KMT2D KMT5B KNDC1 KPNA1 KPNA3 KPNB1 KRIT1 KRR1 KRT222 KSR1 KTN1 L1CAM
L3MBTL3 LAMA2 LAMB2 LAMP1 LAMP2 LAMTOR1 LANCL2 LAP3 LAPTM4A LAPTM4B LAPTM5 LARGE1 LARP1 LARP1B LARP4 LARP6 LARS1 LATS2 LCLAT1 LDB1 LDB2 LEO1 LEPR LGALS1 LGALS3
LGI2 LGMN LHX2 LHX6 LIG1 LIG4 LIMA1 LIMCH1 LIN54 LIN7C LINS1 LIPA LIPE LIX1L LLGL1 LMAN1 LMBRD2 LMF2 LMLN LMO4 LMO7 LMOD1 LMTK2 LNPEP LNPK
LOC128071547 LOC128125822 LONP1 LONP2 LONRF2 LOXL2 LPGAT1 LPIN1 LPP LRBA LRCH3 LRFN1 LRIG1 LRIG2 LRP1 LRP11 LRP1B LRP2 LRP6 LRPAP1 LRRC39 LRRC4 LRRC40 LRRC41 LRRC42
LRRC49 LRRC4C LRRC57 LRRC59 LRRC7 LRRC8A LRRC8B LRRC8D LRRCC1 LRRK1 LRRK2 LRRTM1 LRRTM2 LRSAM1 LRTM2 LRWD1 LSM14A LSM14B LTA4H LTAP1 LTBP3 LTN1 LUC7L2 LUZP1 LY75
LY75-CD302 LYNX1 LYNX1-SLURP2 LYPLA2 LYRM7 LYSMD3 LYST LZTS1 LZTS2 LZTS3 MACF1 MACROH2A1 MAD2L1 MADD MAEA MAGED1 MAGED2 MAGEE1 MAGEE2 MAGEL2 MAGI1 MAGI2 MAML1 MAML3 MAN2A2
MAN2C1 MANBAL MANSC1 MAOB MAP1A MAP1LC3A MAP1LC3B MAP1S MAP2 MAP2K1 MAP3K1 MAP3K4 MAP3K5 MAP3K7 MAP3K8 MAP3K9 MAP4 MAP4K4 MAP7 MAP7D1 MAP9 MAPK1 MAPK10 MAPK1IP1L MAPK4
MAPK8 MAPK8IP2 MAPK8IP3 MAPKAP1 MAPKAPK2 MAPKAPK3 MAPKAPK5 MAPKBP1 MAPT MARCHF6 MARCHF9 MARCKS MARCKSL1 MARK1 MARK3 MARS1 MARS2 MARVELD2 MAS1 MAST1 MAST3 MAT2A MATN3 MATR3 MB21D2
MBD2 MBD5 MBNL1 MBNL2 MBNL3 MBOAT2 MCC MCF2 MCF2L MCF2L2 MCHR1 MCM3AP MCMBP MCPH1 MCTS1 MDC1 MDH2 MDM4 ME1 ME2 MEAF6 MECOM MED12 MED13 MED13L
MED15 MED16 MED18 MED19 MED24 MED25 MED29 MED4 MEF2A MEF2C MEF2D MEGF10 MEGF9 MEN1 METAP2 MFF MFN1 MFN2 MFSD12 MFSD2A MGA MGAT3 MGAT4A MGAT4C MGAT5
MGAT5B MGLL MGRN1 MIA3 MICAL3 MICALL1 MICU1 MICU3 MID2 MIDN MIEN1 MIGA1 MINDY2 MINDY3 MINK1 MIPEP MIS12 MIS18BP1 MISP3 MKNK2 MKX MLC1 MLF2 MLLT1 MLLT11
MLLT3 MLST8 MMACHC MMADHC MMD MMP16 MMP2 MMRN2 MMS19 MOB4 MOBP MOCS1 MON1B MON2 MORC2 MORC3 MPDZ MPHOSPH8 MPHOSPH9 MPO MPP2 MPPED1 MPPED2 MPRIP MPST
MPV17 MRAS MRC2 MROH1 MRPL16 MRPL2 MRPL22 MRPL27 MRPL3 MRPL35 MRPL42 MRPL55 MRPS14 MRPS16 MRPS26 MRPS33 MRPS34 MRTFB MRTO4 MSANTD3-TMEFF1 MSH6 MSRA MT-CO1 MT-ND4 MTARC1
MTCH1 MTCL1 MTCL2 MTDH MTF1 MTF2 MTFMT MTG1 MTHFD1L MTMR10 MTMR12 MTMR14 MTMR3 MTMR4 MTMR6 MTMR9 MTNAP1 MTOR MTPN MTREX MTSS1 MTSS2 MTURN MTUS1 MTUS2
MTX2 MVD MVP MXD4 MXI1 MYADM MYBBP1A MYBL1 MYBPC1 MYCBP2 MYH10 MYH14 MYH7 MYH9 MYL12B MYLIP MYLK MYNN MYO16 MYO19 MYO1D MYO1E MYO5A MYO6 MYO9A
MYOF MYOM2 MYPOP MYRF MYSM1 MYT1L N4BP2L1 N4BP2L2 NAA10 NAA15 NAA30 NAA80 NAB1 NACAD NACC2 NADK2 NAGK NALF1 NAMPT NAP1L4 NAPEPLD NAPG NAV1 NAXE NBAS

microRNA: hsa-miR-876-3p
